Organism: Homo sapiens
Source: ChEA3 tissue library, urinary
Content: genes co-expressed with the factor in samples of this tissue

Co-expressed genes (300):
TMEM178A, HOXD4, ZBTB46, HOXB6, IRX1, TRABD2B, CFAP91, AC009336.19, ELFN1, IFT122, HOXD8, DENND6B, HOXC10, HOXD9, RIMBP2, TSPOAP1, HOXA3, TRIL, DRC11, PAX2, MYO15B, SMO, MAPK8IP1, CROCC, ZNF467,
HOXB5, SLC22A17, SEMA6C, HOXD10, MST1, HOXB3, CPAMD8, SSPOP, KLHL14, CXXC5, HIP1R, HOXA5, CACFD1, ZNF362, PLEKHG4B, PALM, HOXA4, HOXB4, NR2F2, NINL, KNDC1, EXOC3L4, CRTC1, DNALI1, PKP4,
BCL7A, SIX5, HOXC5, ARMH1, ESRRG, OR7E28P, VEPH1, ARHGEF17, RSPO1, TSC2, TRPM5, SSBP3, ZNF618, POU3F3, KCNJ10, MXD4, HOXB8, KLC4, TTC28, MAP9, PRDM11, GRIK5, ENPP7P11, PAX8, ARHGAP24,
CACNA1H, HOXA6, SLC25A29, ZBED3, SPPL2B, FRMD4A, RP11-494K3.2, EPB41L5, GAL3ST3, NR2F1, C3orf85, SEC62, IL11RA, NPR1, DCLK2, GLIS2, ZDHHC1, MIB2, BCAM, HEXD, CFAP70, CACNA2D3, IFT172, SMTNL2, CNTFR,
IVNS1ABP, RTL5, ZSCAN1, HOXA7, SCN2A, ZSCAN18, EYA1, HOXC4, C1QTNF7, RERE, ZFTA, PPARGC1A, SHC2, PGAM2, LRRN2, PDE6B, PRSS50, NFYC, COL9A2, ZNF385C, ADHFE1, SH2B1, HOXC6, REC8, CCDC191,
EBF4, KIF26B, HOXA9, ATXN7L2, RP11-40A7.2, SETBP1, KLHDC9, MEIS2, NOVA1, CLK1, RP5-875O13.7, BAHCC1, TMEM61, VPS37D, DNMT3A, COG7, OR2A9P, UNCX, AKAP8L, HSD3BP4, ANO8, EVL, API5P2, RP11-1212A22.4, COL6A4P2,
CPO, EXOC3L2, IQSEC3, PIGQ, SEMA4G, PRPF40B, PRDM16, AUTS2, KIF9, OXER1, DDAH2, WT1, KIF12, CACHD1, KCP, COX20, HSD3BP5, OBSL1, GJA5, RHPN1, F11, ATP1B1, TUBA4B, SLC2A11, CIMIP6,
PTOV1, CASR, SMARCD3, TNS2, TLN2, RBM5, BEND5, RP11-57G22.1, NMNAT3, MST1P2, RP11-96L14.8, PTMS, FIGNL2, CASP9, MTMR9LP, OBSCN, BMPER, AC008171.1, UNC5C, DNAJC27, RP11-203P23.2, RP4-635E18.9, IGFBP7, LMNTD2, CDK3,
UBALD1, FGFR2, HOXB2, PDCL3P4, IP6K2, ELAVL4, HDAC5, COL9A1, FOXC2, AP2A2, LMF1, LTBP3, TMED11P, CUX1, STAC3, AP000347.4, MTTP, FAM171A1, EMX1, ITGA8, FBN3, ZSWIM8, SCTR, NHERF2, TCF7L1,
CFAP46, ARNT2, PRSS44P, RP11-550I24.3, FAM193B, STPG2, BOC, EXD3, CELF6, ZNF135, GTF2IRD2B, PLCL1, GNRHR, EFS, RP11-407N8.4, GPR173, MEIS1, RP11-524C21.1, ADAMTS10, LYPD8, PLCZ1, SNRPCP3, GAS2L1P2, CCDC181, CCDC154,
ARGLU1, STK36, HOXD11, CDH20, RPL32P9, CDK10, NDUFAF4P3, SHISA3, PA2G4P4, SMAD7, INSRR, MMP23B, ATN1, COL26A1, AHDC1, CSAD, DTX3, CTDSPL, DLG4, MST1L, B4GALNT3, RNF212, AC103563.7, LRCH4, LUC7L,
SCN3A, MTFR1L, ARSD, KAZN, PPIG, OPLAH, RRP7BP, SAMD11, NOP53, TPPP2, THAP3, PAQR5, PCDH15, ECHDC2, WDTC1, JUND, C20orf96, COL4A3, GABARAPL1, GPR162, PPIEL, NRXN2, SBK1, NSRP1P1, SPSB3

Transcription factor: HOXD3 (homeobox D3)
